# GOBP_POSITIVE_REGULATION_OF_AXON_EXTENSION

Organism: Homo sapiens
Source: MSigDB 2026.2.Hs, GO biological process

positive regulation of axon extension

Members (37):
PAK1, JUP, SEMA7A, GDI1, MAP3K13, DSCAM, ANAPC2, CXCL12, LIMK1, MAPT, TRPV2, ADCY10, RUFY3, MEGF8, NRP1, L1CAM, PAFAH1B1, VEGFA, VIM, DISC1, TRPC5, MAP1B, ISLR2, MACF1, ZFYVE27,
POU4F2, CDKL5, CDH2, GOLGA4, SMURF1, ISLR, SHTN1, NTN1, SEMA5A, TWF2, ADNP, BMPR2

Exact source: GO:0045773
